Gene list: Systemic lupus erythematosus
Species: Homo sapiens
Database: Harmonizome dataset GWAS Catalog SNP-Phenotype Associations
Description: A lupus erythematosus that is an inflammation of connective tissue marked by skin rashes, joint pain and swelling, inflammation of the kidneys and inflammation of the tissue surrounding the heart. (Human Disease Ontology, DOID_9074)
Link: https://www.ebi.ac.uk/gwas/search?query=Systemic lupus erythematosus
Set type: phenotype
Association: gene-phenotype associations by manual GWAS curation
Measurement: genetic association by data aggregation from genome-wide association and other genetic association studies

Genes (43):
- STAT4 (signal transducer and activator of transcription 4)
- TNXB (tenascin XB)
- HLA-DQA1 (major histocompatibility complex, class II, DQ alpha 1)
- ITGAM (integrin subunit alpha M)
- HLA-DQB2 (major histocompatibility complex, class II, DQ beta 2)
- TNPO3 (transportin 3)
- TNFAIP3 (TNF alpha induced protein 3)
- GPR19 (G protein-coupled receptor 19)
- DGUOK-AS1 (DGUOK antisense RNA 1)
- UBE2L3 (ubiquitin conjugating enzyme E2 L3)
- CD80 (CD80 molecule)
- RASGRP3 (RAS guanyl releasing protein 3)
- TSLIG3B (tRNA splicing ligase complex subunit 3B)
- BLTP3A (bridge-like lipid transfer protein family member 3A)
- WDFY4 (WDFY family member 4)
- SLC15A4 (solute carrier family 15 member 4)
- ETS1 (ETS proto-oncogene 1, transcription factor)
- ITGAX (integrin subunit alpha X)
- ARID5B (AT-rich interaction domain 5B)
- PHRF1 (PHD and ring finger domains 1)
- BANK1 (B cell scaffold protein with ankyrin repeats 1)
- TNIP1 (TNFAIP3 interacting protein 1)
- PXK (PX domain containing serine/threonine kinase like)
- AFF1 (ALF transcription elongation factor 1)
- ELF1 (E74 like ETS transcription factor 1)
- BLK (BLK proto-oncogene, Src family tyrosine kinase)
- HIP1 (huntingtin interacting protein 1)
- CREBL2 (cAMP responsive element binding protein like 2)
- LOC100506023
- CLEC16A (C-type lectin domain containing 16A)
- LAMC2 (laminin subunit gamma 2)
- DDA1 (DET1 and DDB1 associated 1)
- LEF1 (lymphoid enhancer binding factor 1)
- SLC29A3 (solute carrier family 29 member 3)
- TSBP1 (testis expressed basic protein 1)
- NTNG2 (netrin G2)
- MTG1 (mitochondrial ribosome associated GTPase 1)
- LOC102723768
- OR4A15 (olfactory receptor family 4 subfamily A member 15)
- SEZ6L2 (seizure related 6 homolog like 2)
- NAALADL2 (N-acetylated alpha-linked acidic dipeptidase like 2)
- TMC2 (transmembrane channel like 2)
- FCGR2A (Fc gamma receptor IIa)
